microRNA set: ketone body biosynthetic process (GO:0046951)
Species: Homo sapiens
Database: miEAA, GO Annotations indirect mature

microRNAs (46):
- hsa-miR-106b-5p
- hsa-miR-191-5p
- hsa-miR-4480
- hsa-miR-345-3p
- hsa-miR-7849-3p
- hsa-miR-1470
- hsa-miR-5585-3p
- hsa-miR-130a-5p
- hsa-miR-6891-3p
- hsa-miR-4635
- hsa-miR-877-3p
- hsa-miR-125a-5p
- hsa-miR-6072
- hsa-miR-5193
- hsa-miR-6772-3p
- hsa-miR-1250-3p
- hsa-miR-4466
- hsa-miR-4667-3p
- hsa-miR-125b-5p
- hsa-miR-4448
- hsa-miR-660-3p
- hsa-miR-6893-3p
- hsa-miR-23a-3p
- hsa-miR-670-5p
- hsa-miR-370-3p
- hsa-miR-122-5p
- hsa-miR-6793-3p
- hsa-miR-335-5p
- hsa-miR-507
- hsa-miR-579-3p
- hsa-miR-664b-3p
- hsa-miR-4732-3p
- hsa-miR-4319
- hsa-miR-23c
- hsa-miR-557
- hsa-miR-4268
- hsa-miR-589-3p
- hsa-miR-153-5p
- hsa-miR-675-5p
- hsa-miR-3614-5p
- hsa-miR-6729-3p
- hsa-miR-6870-3p
- hsa-miR-23b-3p
- hsa-miR-450b-5p
- hsa-miR-1976
- hsa-miR-3680-3p
